Organism: Xenopus tropicalis
Source: Alliance of Genome Resources disease annotations
Evidence codes: IEA electronic annotation

Associated genes (1):
- atp6ap1.2 (ATPase, H+ transporting, lysosomal accessory protein 1, gene 2): implicated via orthology, IEA based on ATP6AP1 (Hsa)

Disease: immunodeficiency 47
A primary immunodeficiency disease characterized by liver dysfunction, recurrent bacterial infections, hypogammaglobulinemia, and defective glycosylation of serum proteins that has material basis in hemizygous mutation in the ATP6AP1 gene on chromosome Xq28.
Identifier: DOID:0112002
Synonyms: ATP6AP1-RELATED DISORDER; CDG2S; CDG IIs; CDGIIs; congenital disorder of glycosylation, type IIs; IMD47
Parent terms: is a congenital disorder of glycosylation type II; is a X-linked recessive disease; is a primary immunodeficiency disease
